Compound: MEFENAMIC ACID
Species: Homo sapiens
Database: DGIdb

Targets (12):
- CYP1A2 (cytochrome P450 family 1 subfamily A member 2): DTC
- CYP2C19 (cytochrome P450 family 2 subfamily C member 19): DTC
- CYP2C9 (cytochrome P450 family 2 subfamily C member 9): DTC
- CYP2D6 (cytochrome P450 family 2 subfamily D member 6 (gene/pseudogene)): DTC
- CYP3A4 (cytochrome P450 family 3 subfamily A member 4): DTC
- HIF1A (hypoxia inducible factor 1 subunit alpha): DTC
- KCNQ1 (potassium voltage-gated channel subfamily Q member 1): activator; GuideToPharmacology
- NFE2L2 (NFE2 like bZIP transcription factor 2): DTC
- PTGS1 (prostaglandin-endoperoxide synthase 1): inhibitor; ChEMBL, GuideToPharmacology, TEND, TdgClinicalTrial
- PTGS2 (prostaglandin-endoperoxide synthase 2): inhibitor; ChEMBL, GuideToPharmacology, TEND, TTD, TdgClinicalTrial
- TDP1 (tyrosyl-DNA phosphodiesterase 1): DTC
- TRPM3 (transient receptor potential cation channel subfamily M member 3): blocker; GuideToPharmacology
